Organism: Homo sapiens
Source: Gene Ontology annotations
Aspect: cellular component
Evidence codes: IEA electronic annotation

Genes annotated directly (3):
- BSN (bassoon presynaptic cytomatrix protein): is active in, IEA
- CACNA1D (calcium voltage-gated channel subunit alpha1 D): is active in, IEA
- MYO6 (myosin VI): is active in, IEA

GO term: cochlear hair cell ribbon synapse
A ribbon synpase of an auditory hair cell of the cochlear. These ribbon synapses contain spherical synaptic ribbons and lack and arciform density.
Identifier: GO:0098683
Parent terms: is a ribbon synapse
